Organism: Mus musculus (genes given as human orthologs)
Source: Harmonizome dataset MPO Gene-Phenotype Associations
Set type: phenotype
Association: gene-phenotype associations from phenotyping studies of knockout mice
Measurement: association by various assays depending on phenotype

Genes (123):
- TMEM127 (transmembrane protein 127)
- IL13RA1 (interleukin 13 receptor subunit alpha 1)
- DCK (deoxycytidine kinase)
- RASGRP1 (RAS guanyl releasing protein 1)
- CDKN2A (cyclin dependent kinase inhibitor 2A)
- THBS1 (thrombospondin 1)
- SETDB1 (SET domain bifurcated histone lysine methyltransferase 1)
- HLA-A (major histocompatibility complex, class I, A)
- FBXO7 (F-box protein 7)
- STK17B (serine/threonine kinase 17b)
- ADCYAP1 (adenylate cyclase activating polypeptide 1)
- BTK (Bruton tyrosine kinase)
- LAG3 (lymphocyte activating 3)
- NDFIP1 (Nedd4 family interacting protein 1)
- RC3H1 (ring finger and CCCH-type domains 1)
- FOXP2 (forkhead box P2)
- MPG (N-methylpurine DNA glycosylase)
- CARD11 (caspase recruitment domain family member 11)
- CD48 (CD48 molecule)
- JAK3 (Janus kinase 3)
- CCR7 (C-C motif chemokine receptor 7)
- IL17RA (interleukin 17 receptor A)
- CDK5RAP2 (CDK5 regulatory subunit associated protein 2)
- SPNS2 (SPNS lysolipid transporter 2, sphingosine-1-phosphate)
- RUNX1 (RUNX family transcription factor 1)
- NFIL3 (nuclear factor, interleukin 3 regulated)
- PTPN13 (protein tyrosine phosphatase non-receptor type 13)
- IER3 (immediate early response 3)
- ADRM1 (ADRM1 26S proteasome ubiquitin receptor)
- IL10 (interleukin 10)
- NPY1R (neuropeptide Y receptor Y1)
- ABCG1 (ATP binding cassette subfamily G member 1)
- PITX3 (paired like homeodomain 3)
- MMP9 (matrix metallopeptidase 9)
- PTPN22 (protein tyrosine phosphatase non-receptor type 22)
- CIITA (class II major histocompatibility complex transactivator)
- HAVCR1 (hepatitis A virus cellular receptor 1)
- ENTPD7 (ectonucleoside triphosphate diphosphohydrolase 7)
- ITGB2 (integrin subunit beta 2)
- TGFB1 (transforming growth factor beta 1)
- UNC93B1 (unc-93B1 regulator of TLR signaling)
- NCOA3 (nuclear receptor coactivator 3)
- IL9R (interleukin 9 receptor)
- TNFSF12 (TNF superfamily member 12)
- CHD2 (chromodomain helicase DNA binding protein 2)
- NFKB2 (nuclear factor kappa B subunit 2)
- PNP (purine nucleoside phosphorylase)
- HLA-DOA (major histocompatibility complex, class II, DO alpha)
- CCL13 (C-C motif chemokine ligand 13)
- ID3 (inhibitor of DNA binding 3)
- HLA-DQB1 (major histocompatibility complex, class II, DQ beta 1)
- BLNK (B cell linker)
- PPP5C (protein phosphatase 5 catalytic subunit)
- IL15RA (interleukin 15 receptor subunit alpha)
- PPM1D (protein phosphatase, Mg2+/Mn2+ dependent 1D)
- SYK (spleen associated tyrosine kinase)
- TIMMDC1 (translocase of inner mitochondrial membrane domain containing 1)
- MAP4K5 (mitogen-activated protein kinase kinase kinase kinase 5)
- IL2RB (interleukin 2 receptor subunit beta)
- LGALS9B (galectin 9B)
- PLA2G2D (phospholipase A2 group IID)
- SETD1A (SET domain containing 1A, histone lysine methyltransferase)
- E2F1 (E2F transcription factor 1)
- ZNF175 (zinc finger protein 175)
- TNIP1 (TNFAIP3 interacting protein 1)
- ZC3H12D (zinc finger CCCH-type containing 12D)
- LAT (linker for activation of T cells)
- NOD2 (nucleotide binding oligomerization domain containing 2)
- ANPEP (alanyl aminopeptidase, membrane)
- TBX21 (T-box transcription factor 21)
- SGPL1 (sphingosine-1-phosphate lyase 1)
- SCARF1 (scavenger receptor class F member 1)
- USP42 (ubiquitin specific peptidase 42)
- PIK3C2A (phosphatidylinositol-4-phosphate 3-kinase catalytic subunit type 2 alpha)
- NLRP3 (NLR family pyrin domain containing 3)
- IL2 (interleukin 2)
- SPTA1 (spectrin alpha, erythrocytic 1)
- FOXP3 (forkhead box P3)
- RRAS (RAS related)
- PDCD1 (programmed cell death 1)
- POLB (DNA polymerase beta)
- CRTAM (cytotoxic and regulatory T cell molecule)
- GRAP (GRB2 related adaptor protein)
- BCL2L11 (BCL2 like 11)
- IL6ST (interleukin 6 cytokine family signal transducer)
- CD40LG (CD40 ligand)
- CBFB (core-binding factor subunit beta)
- BHLHE40 (basic helix-loop-helix family member e40)
- NEDD4 (NEDD4 E3 ubiquitin protein ligase)
- COL10A1 (collagen type X alpha 1 chain)
- ACKR4 (atypical chemokine receptor 4)
- AKAP9 (A-kinase anchoring protein 9)
- TOM1L2 (target of myb1 like 2 membrane trafficking protein)
- CLEC4G (C-type lectin domain family 4 member G)
- SLC39A3 (solute carrier family 39 member 3)
- CD8A (CD8 subunit alpha)
- SYTL1 (synaptotagmin like 1)
- RGS3 (regulator of G protein signaling 3)
- BACH2 (BACH transcriptional regulator 2)
- CDK6 (cyclin dependent kinase 6)
- S1PR1 (sphingosine-1-phosphate receptor 1)
- TNFAIP3 (TNF alpha induced protein 3)
- PRMT3 (protein arginine methyltransferase 3)
- B2M (beta-2-microglobulin)
- ITGAL (integrin subunit alpha L)
- PRKCH (protein kinase C eta)
- APOE (apolipoprotein E)
- REG3G (regenerating family member 3 gamma)
- DUSP4 (dual specificity phosphatase 4)
- IRF1 (interferon regulatory factor 1)
- ACSL3 (acyl-CoA synthetase long chain family member 3)
- TAP1 (transporter 1, ATP binding cassette subfamily B member)
- WDTC1 (WD and tetratricopeptide repeats 1)
- CXCR2 (C-X-C motif chemokine receptor 2)
- CD4 (CD4 molecule)
- TNFRSF21 (TNF receptor superfamily member 21)
- MYSM1 (Myb like, SWIRM and MPN domains 1)
- PDCD1LG2 (programmed cell death 1 ligand 2)
- MIR155 (microRNA 155)
- CYBC1 (cytochrome b-245 chaperone 1)
- LAIR1 (leukocyte associated immunoglobulin like receptor 1)
- VTCN1 (V-set domain containing T cell activation inhibitor 1)
- MTOR (mechanistic target of rapamycin kinase)

Gene set: increased cd4-positive, alpha beta t cell number
greater number of the subset of T lymphocytes that carry the CD4 marker, recognize intravesicular peptides bound to MHC class-II molecules, and turn on antibody production (Mammalian Phenotype Ontology, MP_0008074)
Link: http://www.informatics.jax.org/searches/Phat.cgi?id=MP:0008074
